# PMC2810662-gb-2009-10-11-r121-S6.XLSX-Sheet2-FOXJ3 FOXJ3

Organism: Homo sapiens
Source: Enrichr library Rummagene transcription factors
Set type: gene sets mined from supplementary tables of open-access papers
Resource: https://rummagene.com/

Genes (14):
- BCL6 (BCL6 transcription repressor)
- E2F2 (E2F transcription factor 2)
- KLF13 (KLF transcription factor 13)
- KLF4 (KLF transcription factor 4)
- LMO2 (LIM domain only 2)
- MLLT3 (MLLT3 super elongation complex subunit)
- NFATC2 (nuclear factor of activated T cells 2)
- PPARG (peroxisome proliferator activated receptor gamma)
- PRDM1 (PR/SET domain 1)
- RARA (retinoic acid receptor alpha)
- RARG (retinoic acid receptor gamma)
- RUNX1 (RUNX family transcription factor 1)
- SNAI3 (snail family transcriptional repressor 3)
- SPI1 (Spi-1 proto-oncogene)

Study: PMC2810662
